microRNA set: CAAUUGU
Species: Gallus gallus
Database: miEAA, miRBase Seed family mature

microRNAs (1):
gga-miR-1416-3p
